PMC3229968__F3
Homo sapiens, Harmonizome dataset PFOCR Pathway Figure Associations 2024

Deciphering the role of Nuclear FactorKB in cellular senescence (Pathway Figure Optical Character Recognition, )

Study: PMC3229968
Link: https://pfocr.wikipathways.org/figures/PMC3229968__F3.html
Set type: pathway
Association: protein-pathway associations extracted from figures in published literature
Measurement: association by literature curation

Genes (7):
PDK1, SIRT1, MTOR, PTEN, TSC2, RHEB, TSC1
